FGFR2 (fibroblast growth factor receptor 2)
Homo sapiens, KEA3, The Kinase Library library

Content: substrates predicted from peptide-array kinase motifs

Predicted substrates (67):
- ACLY (ATP citrate lyase)
- ALOX5 (arachidonate 5-lipoxygenase)
- AP2B1 (adaptor related protein complex 2 subunit beta 1)
- ARAF (A-Raf proto-oncogene, serine/threonine kinase)
- ARHGAP35 (Rho GTPase activating protein 35)
- ARHGDIA (Rho GDP dissociation inhibitor alpha)
- ARHGDIB (Rho GDP dissociation inhibitor beta)
- ARHGEF40 (Rho guanine nucleotide exchange factor 40)
- ARNT (aryl hydrocarbon receptor nuclear translocator)
- CDC42EP1 (CDC42 effector protein 1)
- CEP170B (centrosomal protein 170B)
- CKM (creatine kinase, M-type)
- CNOT9 (CCR4-NOT transcription complex subunit 9)
- DLG1 (discs large MAGUK scaffold protein 1)
- DLG2 (discs large MAGUK scaffold protein 2)
- DLG3 (discs large MAGUK scaffold protein 3)
- DLG5 (discs large MAGUK scaffold protein 5)
- DMTN (dematin actin binding protein)
- EIF1 (eukaryotic translation initiation factor 1)
- EIF1B (eukaryotic translation initiation factor 1B)
- EPPK1 (epiplakin 1)
- GCSAM (germinal center associated signaling and motility)
- GCSAML (germinal center associated signaling and motility like)
- GOLGA5 (golgin A5)
- HCN4 (hyperpolarization activated cyclic nucleotide gated potassium channel 4)
- HNRNPR (heterogeneous nuclear ribonucleoprotein R)
- IRS1 (insulin receptor substrate 1)
- IRS4 (insulin receptor substrate 4)
- JAK3 (Janus kinase 3)
- KCNN1 (potassium calcium-activated channel subfamily N member 1)
- KCTD12 (potassium channel tetramerization domain containing 12)
- KIT (KIT proto-oncogene, receptor tyrosine kinase)
- LAMTOR1 (late endosomal/lysosomal adaptor, MAPK and MTOR activator 1)
- LAX1 (lymphocyte transmembrane adaptor 1)
- LPP (LIM domain containing preferred translocation partner in lipoma)
- LRBA (LPS responsive beige-like anchor protein)
- MCC (MCC regulator of Wnt signaling pathway)
- MELK (maternal embryonic leucine zipper kinase)
- MUC16 (mucin 16, cell surface associated)
- PALS1 (protein associated with LIN7 1, MAGUK p55 family member)
- PARD3 (par-3 family cell polarity regulator)
- PDGFRA (platelet derived growth factor receptor alpha)
- PDGFRB (platelet derived growth factor receptor beta)
- PLEKHA6 (pleckstrin homology domain containing A6)
- PM20D2 (peptidase M20 domain containing 2)
- PPP2CA (protein phosphatase 2 catalytic subunit alpha)
- PRRC2C (proline rich coiled-coil 2C)
- PTK2 (protein tyrosine kinase 2)
- PTK2B (protein tyrosine kinase 2 beta)
- PTPN11 (protein tyrosine phosphatase non-receptor type 11)
- RABL6 (RAB, member RAS oncogene family like 6)
- RAF1 (Raf-1 proto-oncogene, serine/threonine kinase)
- SEC14L2 (SEC14 like lipid binding 2)
- SEC14L3 (SEC14 like lipid binding 3)
- SH2D1B (SH2 domain containing 1B)
- SH2D2A (SH2 domain containing 2A)
- SLITRK4 (SLIT and NTRK like family member 4)
- SLITRK6 (SLIT and NTRK like family member 6)
- SNCB (synuclein beta)
- SYNCRIP (synaptotagmin binding cytoplasmic RNA interacting protein)
- THEMIS2 (thymocyte selection associated family member 2)
- TLK1 (tousled like kinase 1)
- TLK2 (tousled like kinase 2)
- TLN1 (talin 1)
- TMOD3 (tropomodulin 3)
- TRIOBP (TRIO and F-actin binding protein)
- ZFYVE16 (zinc finger FYVE-type containing 16)
